Organism: Homo sapiens
Source: miEAA, miRWalk GO mature

microRNAs (43):
- hsa-miR-196a-5p
- hsa-miR-324-5p
- hsa-miR-100-5p
- hsa-miR-375-3p
- hsa-miR-124-3p
- hsa-miR-26b-5p
- hsa-miR-155-5p
- hsa-miR-92a-3p
- hsa-miR-339-5p
- hsa-miR-326
- hsa-miR-132-3p
- hsa-miR-877-3p
- hsa-let-7a-5p
- hsa-miR-16-5p
- hsa-miR-193b-3p
- hsa-let-7c-5p
- hsa-miR-505-3p
- hsa-miR-769-5p
- hsa-miR-331-3p
- hsa-miR-615-3p
- hsa-miR-221-3p
- hsa-miR-328-3p
- hsa-miR-106b-5p
- hsa-miR-181b-5p
- hsa-miR-122-5p
- hsa-miR-31-5p
- hsa-miR-320a-3p
- hsa-miR-23b-5p
- hsa-miR-125b-5p
- hsa-miR-423-3p
- hsa-miR-186-5p
- hsa-miR-324-3p
- hsa-miR-148b-3p
- hsa-miR-671-5p
- hsa-miR-941
- hsa-miR-103a-3p
- hsa-miR-151a-5p
- hsa-miR-335-5p
- hsa-miR-7-5p
- hsa-miR-766-3p
- hsa-miR-484
- hsa-miR-29c-3p
- hsa-miR-128-3p

microRNA set: GO0050769 positive regulation of neurogenesis
